Organism: Homo sapiens
Source: Enrichr library Rare Diseases GeneRIF ARCHS4 Predictions
Set type: genes associated with a disease
Resource: https://www.ncbi.nlm.nih.gov/gene/about-generif

Genes (200):
SERPINB2, SOCS1, SLC49A3, ZC3H12A, CTSL, CTSB, SLC4A2, HSD3B7, CREG1, GPR84, ARHGEF11, MOB3C, WI2-1896O14.1, SPHK1, ABTB2, LGMN, RNASE1, ACP5, DRAM1, RELB, PI4K2A, IER3, APH1A, AMPD3, NFKBIE,
MMP9, BATF2, LAMP1, ACP4, AKT1S1, CYP27B1, ADRA2B, USP12, RTEL1-TNFRSF6B, CD274, EMILIN2, PSAP, CTSD, GPR132, DUSP5, CHMP4B, PCK2, TMEM63B, IL1RN, DHX58, PIM3, CLCF1, FOLR2, MCRIP2, PLAUR,
TYMP, NPC2, COXFA4L3, CD68, SLC2A6, SOCS3, UNC93B1, IL15RA, CCR5, ACSL1, P2RY6, PFKFB3, DTX2, OGFR, SRC, EHD1, CERS2, TMEM51, OSCAR, CCL3, ADORA2A, CXCL3, GM2A, FTL, SIGLEC1,
TREM2, FUCA1, HEXB, PML, CCL3L3, TOM1, RILP, PILRA, SQSTM1, CTSA, SBNO2, MSC, FTH1, IL27, CIMAP1B, TPRA1, PTGS2, ZNRF2, ACP2, TNIP3, TRIP10, RP11-12A2.1, FCAMR, MAN2B1, XXBAC-BPG116M5.17,
FCGRT, TRAF1, EPOP, BCL3, SOD2, SQOR, RASL11A, PTPN1, CH507-9B2.1, ACOD1, ARHGDIA, RNF19B, SLC25A10, MAPKAPK2, CMPK2, INSIG1, TICAM1, SLAMF1, TRIM25, E4F1, IL1B, SLC15A3, RECQL4, CD163, C1QC,
CCRL2, STAT5A, TNFRSF1B, MGAT1, TNF, CTSZ, CEBPB, LILRB5, HELZ2, KCNN4, CYP1B1, DOT1L, LILRB4, NEURL3, OSGIN1, ATP13A3, TNFSF9, IFI35, FZR1, VAC14, RAB20, NUCB1, MMP19, GCH1, EPHX1,
PDGFB, SDS, IRAK2, GAA, LAP3, METRNL, TSPAN4, TNFAIP2, TNIP1, FLVCR2, KMO, FFAR3, PPIF, SLAMF7, NFKB2, ICAM1, LILRB2, CSF3, CD40, GRN, KCNK13, IFI30, RCE1, NR1H3, RIPK1,
GRINA, NTN3, ATF5, STAB1, SPSB1, CAPG, NFKB1, VSIG4, NIPAL4, OR6L2P, LACTB, GRAMD1A, GBA1, OASL, C1QA, TNFAIP8, NECTIN2, RAB7B, SLC43A3, ISG15, NINJ1, CXCL2, JMJD8, IFIH1, CSNK1D

Gene list: Carbon baby syndrome
